# amyloplast envelope

Organism: Homo sapiens
Source: Harmonizome dataset COMPARTMENTS Text-mining Protein Localization Evidence Scores
Set type: cellular component
Association: protein-cellular component associations from automated text-mining of biomedical literature
Measurement: association by text-mining

The double lipid bilayer enclosing the amyloplast and separating its contents from the rest of the cytoplasm; includes the intermembrane space. (Gene Ontology, GO_0033096)

Genes (12):
- UGP2 (UDP-glucose pyrophosphorylase 2)
- MPG (N-methylpurine DNA glycosylase)
- FBP1 (fructose-bisphosphatase 1)
- PYGB (glycogen phosphorylase B)
- PYGL (glycogen phosphorylase L)
- PYGM (glycogen phosphorylase, muscle associated)
- TPI1 (triosephosphate isomerase 1)
- GPI (glucose-6-phosphate isomerase)
- HSPD1 (heat shock protein family D (Hsp60) member 1)
- HK1 (hexokinase 1)
- TSPO (translocator protein)
- GAPDH (glyceraldehyde-3-phosphate dehydrogenase)
